Organism: Danio rerio
Source: Gene Ontology annotations
Aspect: molecular function
Evidence codes: IBA biological aspect of ancestor; IEA electronic annotation

Genes annotated directly (1):
- kcnn3: enables, IEA; IBA

Genes annotated directly: enables, IEA (4):
kcnn1a, kcnn1b, kcnn2, kcnn4

GO term: small conductance calcium-activated potassium channel activity
Enables the transmembrane transfer of potassium by a channel with a unit conductance of 2 to 20 picoSiemens that opens in response to stimulus by internal calcium ions. Small conductance calcium-activated potassium channels are more sensitive to calcium than are large conductance calcium-activated potassium channels. Transport by a channel involves catalysis of facilitated diffusion of a solute (by an energy-independent process) involving passage through a transmembrane aqueous pore or channel, without evidence for a carrier-mediated mechanism.
Identifier: GO:0016286
Synonyms: SK calcium-activated potassium channel activity; SK KCa channels; small conductance KCa channels
Parent terms: is a calcium-activated potassium channel activity
